microRNA set: Brd4
Species: Rattus norvegicus
Database: miEAA, TransmiR Transcription factors precursor

microRNAs (11):
rno-mir-21, rno-mir-125a, rno-mir-186, rno-mir-632, rno-mir-6215, rno-mir-3084a-1, rno-mir-208b, rno-let-7e, rno-let-7i, rno-mir-99b, rno-mir-3569
